Organism: Homo sapiens
Source: Enrichr library Rare Diseases AutoRIF Gene Lists
Set type: genes associated with a disease
Resource: https://amp.pharm.mssm.edu/geneshot/

Genes (185):
ABO ABR ACE ADA ADM ADO ADSS2 AFP AGA AGER AIDA AIF1 AIP ALK ANG APCS AQP4 ARC ASL ATM BAD BANP BCL2L1 BCL2L11 BCR
BOK BORA BRAF BTK C2 C3 C5 C6 C7 CA1 CAD CASP3 CBS CCL1 CCL11 CCL17 CCL19 CCL22 CCL3 CCL4 CCL5 CCS CD19 CD4 CD68
CD80 CD86 CDR2 CEL CHI3L1 CIC CNTF CNTNAP2 COL4A1 CPM CRP CXCL1 CXCL10 CXCL11 CXCL12 CXCL13 DCD DMD DPT DPYSL5 DR1 EIF2B1 EIF2B2 EIF2B3 EIF2B4
EIF2B5 FAS FASLG FES FOXP3 GAL GALE GFAP GJB1 GLA HCRT HLA-A HLA-DPA1 HLA-DQA1 HLA-DQB1 HLA-DRA HLA-DRB1 HLA-DRB3 HLA-DRB5 HMOX1 HP ICAM1 IL10 IL17C IL17RA
IL17RC IL2 IL27 IL6 IL6ST INS IVL KY LAT LCN2 LCT LGI1 LRBA LUM MAG MAK MAL MARCO MARS1 MBP MCC MECP2 MIF MIP MOG
MOS MPG MSC MSN MTHFR MTR MYT1 NAPB NAV1 NFKBIZ NLRP3 NMS NODAL NOTO OTC PDS5B PIP PLP1 PML PMP22 POLG POMC PON1 POR PREP
PRKN RAN RANBP2 REN RET RHO RIDA RTN4 S100B SAG SCD SCN1A SCN1B SCT SELL SMS SNTN SOX10 SPR SRI SRMS STAR STRADA TBL2 TG
TIMP1 TLE5 TNF TNFRSF1A TNFSF13B TNN UBC UNC13D VIP ZC3H12A

Set: Acute disseminated encephalomyelitis
